# OXACILLIN SODIUM

Organism: Homo sapiens
Source: Probes & Drugs

Targets (7):
- PBPF: inhibitor; drug target
- AMPC: biochemical pActivity 5.25
- PBP2: inhibitor; drug target
- ALDH1A1 (aldehyde dehydrogenase 1 family member A1): biochemical pActivity 4.35
- PBPA: inhibitor; drug target
- MECA: inhibitor; drug target
- PBP4: inhibitor; drug target
